# Cold Stress and Adrenoceptor alpha 2C Signaling in Raynaud Disease

Organism: Homo sapiens
Source: Enrichr library Elsevier Pathway Collection
Set type: genes taking part in a curated pathway
Resource: http://www.transgene.ru/disease-pathways/

Genes (9):
- ACTA2 (actin alpha 2, smooth muscle)
- ADRA2C (adrenoceptor alpha 2C)
- ITPR1 (inositol 1,4,5-trisphosphate receptor type 1)
- MYLK (myosin light chain kinase)
- PLCB1 (phospholipase C beta 1)
- PPP1R14A (protein phosphatase 1 regulatory inhibitor subunit 14A)
- RHOA (ras homolog family member A)
- ROCK1 (Rho associated coiled-coil containing protein kinase 1)
- ROCK2 (Rho associated coiled-coil containing protein kinase 2)
